PMC4222689-pgen.1004735.s015.xlsx-CIT Cis mQTL eQTL-CpG UCSC RefGene Name CIT
Homo sapiens, Enrichr library Rummagene kinases

Study: PMC4222689
Set type: gene sets mined from supplementary tables of open-access papers
Resource: https://rummagene.com/

Genes (62):
- AGA (aspartylglucosaminidase)
- ATP2C2 (ATPase secretory pathway Ca2+ transporting 2)
- CFAP95 (cilia and flagella associated protein 95)
- CLDN4 (claudin 4)
- DDT (D-dopachrome tautomerase)
- DDTL (D-dopachrome tautomerase like)
- DEUP1 (deuterosome assembly protein 1)
- DNAJC15 (DnaJ heat shock protein family (Hsp40) member C15)
- DNAJC17 (DnaJ heat shock protein family (Hsp40) member C17)
- GPX7 (glutathione peroxidase 7)
- GSTT1 (glutathione S-transferase theta 1)
- GSTT4 (glutathione S-transferase theta 4)
- GTSF1 (gametocyte specific factor 1)
- HFE (homeostatic iron regulator)
- HLA-DQA1 (major histocompatibility complex, class II, DQ alpha 1)
- HLA-DQA2 (major histocompatibility complex, class II, DQ alpha 2)
- HLA-DQB1 (major histocompatibility complex, class II, DQ beta 1)
- HLA-DQB2 (major histocompatibility complex, class II, DQ beta 2)
- HLA-DRA (major histocompatibility complex, class II, DR alpha)
- HLA-DRB1 (major histocompatibility complex, class II, DR beta 1)
- HLA-DRB3 (major histocompatibility complex, class II, DR beta 3)
- HLA-DRB4 (major histocompatibility complex, class II, DR beta 4)
- HLA-DRB5 (major histocompatibility complex, class II, DR beta 5)
- LY75 (lymphocyte antigen 75)
- LY75-CD302 (LY75-CD302 readthrough)
- MAP3K1 (mitogen-activated protein kinase kinase kinase 1)
- METTL27 (methyltransferase like 27)
- MICA (MHC class I polypeptide-related sequence A)
- MICB (MHC class I polypeptide-related sequence B)
- NOTCH4 (notch receptor 4)
- PCDHB13 (protocadherin beta 13)
- PCDHB16 (protocadherin beta 16)
- PCDHB8 (protocadherin beta 8)
- PM20D1 (peptidase M20 domain containing 1)
- PON1 (paraoxonase 1)
- PRPH2 (peripherin 2)
- RNF169 (ring finger protein 169)
- RPP21 (ribonuclease P subunit p21)
- SLC41A1 (solute carrier family 41 member 1)
- SMCO4 (single-pass membrane protein with coiled-coil domains 4)
- SNX19 (sorting nexin 19)
- THNSL2 (threonine synthase like 2)
- TMEM45A (transmembrane protein 45A)
- TNXA (tenascin XA (pseudogene))
- TNXB (tenascin XB)
- TRIM26 (tripartite motif containing 26)
- TRIM31 (tripartite motif containing 31)
- TRIM40 (tripartite motif containing 40)
- TUBA3C (tubulin alpha 3c)
- TUBA3D (tubulin alpha 3d)
- VWDE (von Willebrand factor D and EGF domains)
- XRRA1 (X-ray radiation resistance associated 1)
- ZNF117 (zinc finger protein 117)
- ZNF490 (zinc finger protein 490)
- ZNF595 (zinc finger protein 595)
- ZNF708 (zinc finger protein 708)
- ZNF716 (zinc finger protein 716)
- ZNF718 (zinc finger protein 718)
- ZNF726 (zinc finger protein 726)
- ZNF728 (zinc finger protein 728)
- ZNF732 (zinc finger protein 732)
- ZNF90 (zinc finger protein 90)
